Organism: Homo sapiens
Source: Alliance of Genome Resources disease annotations
Evidence codes: IAGP association of genotype and phenotype; IEA electronic annotation

Associated genes (1):
- CENPF (centromere protein F): implicated via orthology, IEA based on Cenpf (Mmu) | implicated, IAGP

Disease: Stromme syndrome
A primary ciliary dyskinesia that is characterized by autosomal recessive inheritance and ciliopathy with some type of intestinal atresia, variable ocular abnormalities, microcephaly, and has material basis in compound heterozygous mutation in the CENPF gene on chromosome 1q41.
Identifier: DOID:0110595
Synonyms: apple peel syndrome with microcephaly and ocular anomalies; CENPF-RELATED CONDITION; CENPF-RELATED DISORDERS; CILD31; jejunal atresia with microcephaly and ocular anomalies; lethal fetal brain malformation-duodenal atresia-bilateral renal hypoplasia syndrome
Parent terms: is a intestinal atresia; is a microcephaly; is a syndrome; is a Eye Abnormalities; is a primary ciliary dyskinesia
